# PMC3245506__F5

Organism: Homo sapiens
Source: Harmonizome dataset PFOCR Pathway Figure Associations 2023
Set type: pathway

Network of differentially expressed genes in HMGA1 transgenics at 12 months (parametric approach) (Pathway Figure Optical Character Recognition, )

Genes (29):
- UBQLN1 (ubiquilin 1)
- PAK1 (p21 (RAC1) activated kinase 1)
- UBE3A (ubiquitin protein ligase E3A)
- CDK4 (cyclin dependent kinase 4)
- NEK2 (NIMA related kinase 2)
- FEN1 (flap structure-specific endonuclease 1)
- PRP4K (pre-mRNA processing factor kinase PRP4K)
- PBK (PDZ binding kinase)
- GRK5 (G protein-coupled receptor kinase 5)
- SMG1 (SMG1 nonsense mediated mRNA decay associated PI3K related kinase)
- DDX17 (DEAD-box helicase 17)
- CCNG1 (cyclin G1)
- SPAG5 (sperm associated antigen 5)
- IRAK1 (interleukin 1 receptor associated kinase 1)
- CCNG2 (cyclin G2)
- SLC6A6 (solute carrier family 6 member 6)
- MB (myoglobin)
- EEF1E1 (eukaryotic translation elongation factor 1 epsilon 1)
- NCAPH (non-SMC condensin I complex subunit H)
- LIMK2 (LIM domain kinase 2)
- HMGA1 (high mobility group AT-hook 1)
- PER3 (period circadian regulator 3)
- MDM4 (MDM4 regulator of p53)
- AR (androgen receptor)
- TP53 (tumor protein p53)
- SON (SON DNA and RNA binding protein)
- MSH3 (mutS homolog 3)
- TAF1A (TATA-box binding protein associated factor, RNA polymerase I subunit A)
- RFC4 (replication factor C subunit 4)

Study: PMC3245506
Link: https://pfocr.wikipathways.org/figures/PMC3245506__F5.html
